Transcription factor: SKIL (SKI like proto-oncogene)
Species: Homo sapiens
Database: ChEA3 tissue library, liver
Content: genes co-expressed with the factor in samples of this tissue

Co-expressed genes (300):
BMPR2, ZNF654, HIPK3, ERBIN, TBL1XR1, STAM2, SLC4A7, PIK3C2A, TIPARP, STAG1, CDK17, KMT5B, PIK3CA, SAMD8, QTRT2, ZDHHC21, ZDBF2, RYBP, EPC2, PHACTR2, PJA2, KCTD12, RUFY2, KLHL24, ZFYVE16,
UGCG, SMAD5, APPL1, XRN1, ZBTB1, HERC4, ARFGEF1, AFF4, ZSWIM6, ARHGAP5, CCDC186, ZBTB21, ZBTB38, RYK, NPHP3, CHD1, ESCO1, UBA6, CAMSAP2, POLK, PPP1CB, PHC3, PGAP1, LYSMD3, HECTD2,
UFM1, SHROOM4, TBC1D12, DSE, MBD5, FCHO2, AKAP11, QKI, ZBTB41, FER, SCAF11, ARB2A, SENP7, SCHIP1, CSGALNACT2, RC3H1, ANKRD50, HECW2, ZNF148, RASSF8, DHX36, CGGBP1, NR4A3, RAB6A, DNAJB14,
RSF1, CEP350, RAB21, KLHL15, DLC1, PGM2L1, DENND1B, FAM135A, OMG, SOCS4, PCNX1, IMPG2, SASH1, ELK3, CEP85L, MMP16, PPP6R3, YES1, KLHL28, ZBTB11, EMSY, KLF7, EEA1, GTF2A1, VMP1,
RASAL2, TET2, PLSCR2, RP11-382A20.3, SMAD7, RALGAPA1, AGO3, SNX13, SMC5, LRCH2, CLOCK, PRDX3P4, EXOC5, FAT4, ATXN7, VEZT, DIS3, DGKH, TOGARAM1, PDS5B, CRYBG3, ARL5B, MED13, SECISBP2L, OTUD4,
MAP4K5, KPNA4, FBXO11, UHRF2, GNB4, BRAF, DIXDC1, ZFX, CCSER2, PKN2, NR3C1, TBC1D23, ZNF800, CSNK1G3, ARHGAP31, PTAR1, ZNF117, RBM7, WASHC4, ZC3H12C, FNDC3B, NAALADL2, LCOR, TFEC, FRS2,
DNAJC13, RPL36AP41, RFX3, SENP6, DPY19L3, SLC71A1, DIPK2A, N4BP2, INTS6, MIER1, PANK3, ETV3, CAPN7, LEMD3, GNA13, SPRED1, TMEM87B, RDX, LATS1, UVRAG, SEC14L1, TRIP11, LTN1, ZNF254, SPCS3,
LRRTM2, REST, JMY, DYRK1A, DLG1, BZW1, CERT1, SLAIN2, MARCHF7, PRKAA1, IL6ST, LPP, SLC35F5, BTBD7, MAST4, PPP4R2, SEC24A, HIVEP2, ARPP19, MTMR9, PCF11, STON1, BHLHE40, CUL4B, LATS2,
POGLUT3, LIFR, VCPIP1, ANKIB1, RNF38, STXBP3, FGF2, TMEM263, PTPN12, CEP290, UBXN7, SLMAP, KBTBD2, CHIC1, LIN7C, ADAM10, CHD9, MYO9A, BRWD1, DMXL1, ATP2C1, SETX, HOOK3, SAR1A, MYSM1,
RP11-344N10.4, RP2, TNKS2, VPS13C, USP53, SPAG9, ZMYND11, RNF169, FEM1C, STK38L, TMEM106B, EPHA3, ARHGAP21, CUL5, ZNF621, MAN1A2, FCHSD2, SP3, DST, MIB1, WWTR1, DCTN4, FNIP1, MYOCD, ZMYM6,
BPNT2, BBX, PALS2, EBF1, ZFC3H1, NEK7, NCKAP1, FBXL3, DACT1, UBE2W, NCOA3, ARL13B, ZBED6, AKT3, SPICE1, KATNAL1, DMTF1, BIRC2, MFN1, WDFY3, PCNX4, MAP3K2, PANX1, SLC30A7, APPBP2,
SLC25A2, RBM26, PAN3, MKLN1, SLC26A2, SCYL2, ZNF292, ZNF528, PIBF1, MEX3C, PTTG1P1, TNPO1, TCF4, DICER1, MON2, NOX4, ACAP2, SPRY3, ANKRD28, NABP1, SLC16A7, ELK4, MACF1, HECA, DOCK4
